GO term: histone H4 reader activity
Species: Rattus norvegicus
Database: Gene Ontology annotations
Description: A histone reader that specifically binds either to an unmodified histone H4 or a form modified by a post-translational modification on a specific residue. The most common PTMs on histones are methylation, acetylation and phosphorylation.
Identifier: GO:0140008
Parent terms: is a histone reader activity
Child terms with annotated genes: histone H4K20me2 reader activity (6); histone H4K12ac reader activity (2); histone H4K5ac reader activity (2); histone H4K16ac reader activity (6); histone H4K8ac reader activity (1); histone H4K20me1 reader activity (5); histone H4K20me3 reader activity (1)
Aspect: molecular function
Evidence codes: IBA biological aspect of ancestor; IEA electronic annotation; ISO sequence orthology

Genes annotated directly (4):
- Tdrd3 (tudor domain containing 3): enables, IBA; IEA; ISO
- Brdt (bromodomain testis associated): enables, ISO
- Brd4 (bromodomain containing 4): enables, ISO
- Thap7 (THAP domain containing 7): enables, ISO

Further genes annotated to more specific terms (15):
Kdm4a Brd2 Msl3l2 Tp53bp1 Baz2a Ncapd3 Dpf2 Msl3 Taf1 L3mbtl1 Pwp1 Mbtd1 L3mbtl2 Ttll12 Ncapg2
